# iris

Organism: Homo sapiens
Source: TISSUES (Jensen lab), knowledge channel; confidence from 1 to 5
Aspect: BrendaTissueOBO

The circular pigmented membrane behind the cornea, perforated by the pupil; the most anterior portion of the vascular tunic of the eye, it is made up of a flat bar of circular muscular fibers surrounding the pupil, a thin layer of smooth muscle fibers by which the pupil is dilated, thus regulating the amount of light entering the eye, and posteriorly two layers of pigmented epithelial cells.

Genes annotated directly: confidence 4, UniProtKB-RC (7):
- NPDC1 (neural proliferation, differentiation and control 1)
- PDGFD (platelet derived growth factor D)
- RASL12 (RAS like family 12)
- TMEM185A (transmembrane protein 185A)
- TRIM63 (tripartite motif containing 63)
- TSC22D3 (TSC22 domain family member 3)
- UBL5 (ubiquitin like 5)

Identifier: BTO:0000653
Parent terms: part of eye
